# hsa-miR-4684-3p

Organism: Homo sapiens
Source: Enrichr library TargetScan microRNA 2017
Set type: predicted targets of a microRNA
Resource: http://www.targetscan.org/

Genes (1952):
A1CF, AADACL2, AADACL3, AAK1, ABCA1, ABCB5, ABCB9, ABCC5, ABCD2, ABCG1, ABHD13, ABHD14B, ABHD2, ABHD3, ABI1, ABI2, ABITRAM, ABLIM1, ABTB2, ACADL, ACKR3, ACKR4, ACOT13, ACOX2, ACSL4,
ACSL6, ACSS1, ACTC1, ACVR1C, ACVR2B, ADAM11, ADAM12, ADAM22, ADAM28, ADAM9, ADAMTS2, ADAMTS5, ADAMTSL1, ADAT2, ADCY1, ADCY3, ADCYAP1, ADGRE2, ADGRF5, ADGRG6, ADGRL1, ADNP, AFDN, AFF1, AFF2,
AFG2B, AGMAT, AGO1, AGO4, AGTR1, AHCTF1, AICDA, AIF1L, AIFM2, AIFM3, AK2, AK3, AK4, AK9, AKAIN1, AKAP1, AKAP12, AKAP5, AKIRIN1, ALDH1A2, ALDH3A2, ALDOB, ALG9, AMIGO2, AMOTL1,
ANAPC11, ANAPC16, ANGPT1, ANK3, ANKFY1, ANKH, ANKRD11, ANKRD13A, ANKRD27, ANKRD28, ANKRD33B, ANKRD44, ANKRD50, ANKRD6, ANKS1A, ANKS6, ANO3, ANTXR1, AOC3, AOPEP, AP1AR, AP1B1, AP3M1, APBA1, APBB2,
APC, APOL6, APOLD1, ARB2A, AREL1, ARFGEF1, ARHGAP21, ARHGAP29, ARHGAP31, ARHGEF2, ARHGEF3, ARHGEF33, ARHGEF6, ARID2, ARID4A, ARIH1, ARL11, ARL3, ARL5B, ARMC8, ARMH4, ARNT2, ARRDC3, ARSB, ARV1,
ASAP1, ASB11, ASB7, ASCC3, ASH1L, ASPH, ASTN1, ASXL2, ATAD2B, ATG12, ATP2B2, ATP5MF-PTCD1, ATP6V0A2, ATP6V1B2, ATRN, ATXN1, ATXN3, AZIN1, AZIN2, B3GALT2, B3GALT6, BAALC, BAAT, BACH2, BAG2,
BAG5, BASP1, BBS7, BCAS1, BCL2, BCL6B, BCLAF1, BCLAF3, BDH2, BEND4, BEND7, BET1, BHLHE41, BHMT2, BID, BKGD, BMERB1, BMP7, BMP8A, BMPR2, BNIP3, BNIP3L, BPIFA3, BPNT2, BRD10,
BRWD1, BTC, BTRC, C11orf96, C12orf60, C16orf54, C1orf21, C2CD2, C2orf68, C3orf38, C3orf62, C3orf70, C4orf33, C4orf46, C9orf72, CA7, CABLES2, CACNA1B, CACNA1E, CACNA2D3, CACNA2D4, CACNB4, CACNG1, CACUL1, CADM2,
CALCR, CALCRL, CALU, CAMK2N1, CAMKK1, CAMTA1, CAPNS2, CAPRIN1, CARHSP1, CASP10, CASP14, CASP7, CAV1, CBFA2T2, CBFB, CC2D1B, CCDC117, CCDC125, CCDC25, CCDC6, CCDC63, CCDC85A, CCDC93, CCNG2, CCNJ,
CCNT2, CCNYL1, CCPG1, CCR3, CCR5, CD160, CD164, CD1C, CD200R1L, CD209, CD300C, CD36, CD44, CD47, CD5L, CD8A, CD93, CD96, CDC14B, CDC16, CDC20B, CDC23, CDC40, CDC42EP2, CDC42SE1,
CDCA5, CDCA8, CDH18, CDHR3, CDK13, CDK14, CDK6, CDV3, CEACAM5, CENPB, CEP104, CEP128, CEP41, CEP44, CERKL, CFAP418, CFAP69, CFAP91, CFHR3, CFHR4, CFL2, CFLAR, CHIC1, CHIC2, CHIT1,
CHKA, CHRNA6, CHST11, CHST6, CIITA, CILK1, CIMIP5, CIT, CLASP2, CLCA4, CLCN2, CLCN3, CLCN4, CLDN10, CLDN18, CLDN6, CLEC3A, CLEC5A, CLIC5, CLIP1, CLLU1, CLMN, CLVS1, CMIP, CMKLR1,
CMKLR2, CNGB1, CNIH3, CNKSR2, CNNM2, CNOT6, CNOT6L, CNP, CNR1, CNTN2, CNTNAP2, COA7, COG5, COL15A1, COL17A1, COL18A1, COL19A1, COL1A1, COL22A1, COL4A6, COMT, COQ4, CORIN, CORO2A, CPEB1,
CPEB2, CPEB4, CPLX2, CPM, CPNE7, CPSF6, CREB1, CREB5, CREBBP, CREBRF, CREG2, CRHR2, CRISPLD2, CRTAP, CRTC3, CRYBB2, CSE1L, CSGALNACT1, CSNK1G1, CSRNP3, CSTF3, CTLA4, CTNNA2, CTNNB1, CTNND1,
CTNS, CTRC, CTSC, CTSE, CTSO, CTSV, CTTNBP2NL, CUL4B, CUL5, CXCL1, CXCL12, CXCL9, CXorf38, CYB561, CYB5D1, CYB5R3, CYBRD1, CYCSP5, CYP26B1, CYP4A11, CYRIA, D2HGDH, DAOA, DAP3, DCAF1,
DCAF10, DCAF13, DCAF17, DCAF5, DCANP1, DCBLD2, DCC, DCHS2, DCLK1, DCP1A, DCTN3, DCTN5, DCTPP1, DCUN1D5, DDHD1, DDHD2, DDI1, DDO, DDOST, DDT, DDX11, DDX17, DDX6, DENND1B, DENND2C,
DENND3, DENND4C, DENND5A, DENR, DERA, DERL1, DGKE, DGKQ, DHRS13, DHX33, DHX8, DIPK2A, DIS3, DIS3L2, DIXDC1, DKK3, DLC1, DLG2, DLG3, DMKN, DMXL1, DNA2, DNAI4, DNAI7, DNAJB4,
DNAJC10, DNAJC18, DNAJC25-GNG10, DNAJC3, DNAJC5G, DNM3, DNTTIP2, DOCK4, DOCK5, DORIP1, DPP9, DRAXIN, DRC8, DRP2, DSG2, DSG3, DTHD1, DTNA, DTNBP1, DUSP5, DUSP7, DVL3, DYNAP, DYNC1LI2, E2F8,
EBF3, ECHDC1, ECHDC3, ECT2, EDA, EDA2R, EDEM1, EDEM3, EEPD1, EFCAB14, EFHC1, EFNA5, EGFR, EGLN3, EID1, EIF1, EIF1AX, EIF2S1, EIF2S3, EIF3J, EIF4B, EIF4E, EIF5, ELAPOR1, ELF3,
ELMOD2, ELOVL4, EMB, EMCN, EML1, EMP1, ENAH, ENC1, ENDOD1, ENDOU, ENOSF1, ENTPD1, ENTPD3, ENTPD7, ENY2, EPAS1, EPB41L5, EPC2, EPCIP, EPM2AIP1, EPN3, EPS8, ERBB4, ERBIN, ERC2,
ERCC4, ESRRG, ETNK1, ETS1, ETS2, ETV1, ETV3, EXOC5, EXOC7, EXT2, F13A1, F2RL1, F2RL2, F8, FAABTP, FAM110C, FAM111B, FAM114A1, FAM120AOS, FAM124A, FAM13B, FAM149B1, FAM161A, FAM167A, FAM168A,
FAM174B, FAM199X, FAM222B, FAM241A, FAM32A, FAM53C, FANCE, FBXL17, FBXO28, FBXO33, FBXO41, FBXO45, FBXO9, FBXW7, FCER1A, FCF1, FCGR2B, FCGR3A, FCGR3B, FCRL4, FCSK, FDXACB1, FGF4, FGF5, FGL2,
FKBP14, FKBP4, FKBP5, FLCN, FLRT2, FLT3, FMN1, FMN2, FMNL3, FMO5, FN3KRP, FNBP1, FNDC3B, FNIP2, FOXC1, FOXH1, FOXL2NB, FOXN3, FOXP1, FOXP2, FRAT1, FREM1, FRMD4A, FRMD6, FRMD8,
FSCN3, FSTL1, FTSJ1, FUBP3, FUT9, FXR1, FYCO1, FZD3, FZD7, G3BP2, G6PC3, GAB1, GABBR1, GABRA4, GABRB2, GABRB3, GABRE, GABRG1, GALNT10, GALNT6, GALP, GAS7, GATA4, GATA6, GBA3,
GBP1, GBP3, GCSAML, GDA, GDAP1, GDAP2, GDE1, GFRA1, GGCX, GGT6, GIGYF2, GIMAP1, GIMAP4, GIMAP6, GINS3, GJA5, GJC2, GK, GLCCI1, GLCE, GLDN, GLE1, GLIS3, GLYATL3, GMCL1,
GNA12, GNA13, GNAI3, GNAL, GNAT1, GNB1, GNB4, GNG10, GNG12, GNG2, GNL3L, GOLGA1, GOLPH3L, GP5, GPBP1, GPD2, GPR107, GPR12, GPR137B, GPR137C, GPR155, GPR176, GPR83, GPRASP1, GPRIN3,
GPX8, GREM1, GREM2, GRHL2, GRHL3, GRIA3, GRIA4, GRIN3A, GRIP1, GRIP2, GRM5, GSKIP, GSPT1, GSTA1, GSTA2, GSTA3, GSTA5, GSTM2, GTF2H2, GTF2H2C, GTF2H2C_2, GTF2H5, H2BC21, H6PD, HADHB,
HAPLN1, HAPLN4, HAPSTR1, HBP1, HBS1L, HDAC4, HDAC6, HDAC9, HDX, HEATR5A, HEG1, HELZ, HEMK1, HEMK2, HEPACAM2, HEY2, HFM1, HGSNAT, HIPK2, HMGA2, HMGN2, HMGN4, HNF4A, HNRNPD, HNRNPUL2,
HOMER2, HOOK3, HOXA11, HPCAL4, HS2ST1, HS6ST3, HSBP1L1, HSPA12A, HSPA12B, HSPA2, HTR2C, HYCC1, IBSP, ICA1L, ICOS, IDI2, IER3IP1, IFI27, IFNAR1, IFNAR2, IFRD2, IFT70A, IGF1, IGF2BP1, IGF2BP2,
IHO1, IL17F, IL17RB, IL17REL, IL1A, IL1R1, IL21R, IL2RB, ILDR2, ILF3, IMMT, IMPG1, IMPG2, INHBA, INPP4B, INSL3, INSL6, INSR, INSYN2A, INTS6, INTS7, INVS, IP6K1, IPCEF1, IPO7,
IPO9, IQCE, IQCJ, IQCK, IQSEC1, IRAK3, IRAK4, IRF4, IRGQ, IRX2, ISCA1, ISL1, ITGA2, ITGA6, ITGA9, ITGAD, ITGB1, ITGB8, ITIH5, ITPK1, ITPKB, ITPKC, ITPRID1, ITPRIPL2, JADE1,
JAK1, JAZF1, JCAD, JDP2, JKAMP, KALRN, KAZN, KCNA6, KCNC1, KCNH8, KCNIP4, KCNJ12, KCNJ16, KCNJ18, KCNK10, KCNMA1, KCNRG, KCTD12, KCTD14, KCTD16, KCTD18, KDELR3, KDM2B, KDM4C, KDM5A,
KDM5C, KIAA0586, KIAA1143, KIAA1191, KICS2, KIF1B, KIF21B, KIF6, KL, KLF12, KLF13, KLF14, KLF17, KLF3, KLF6, KLHDC1, KLHL1, KLHL15, KLHL20, KLHL31, KLLN, KMT2A, KMT2D, KRABD5, KRT25,
KRT32, KRT71, KRT73, KRTAP1-1, KRTAP1-3, KRTAP1-5, KRTAP5-4, KRTAP5-7, KSR2, KYNU, L3HYPDH, L3MBTL2, L3MBTL3, LAMA1, LAMA4, LAMC1, LAMC2, LAMTOR3, LANCL1, LARP6, LCA5, LCE2A, LCMT2, LEPR, LETM1,
LGALS8, LHFPL2, LHX2, LHX8, LIFR, LIMCH1, LINC02693, LINC02902, LINC03042, LITAF, LMO4, LNPK, LNX1, LONRF1, LONRF2, LPIN1, LPP, LRBA, LRCH1, LRIG1, LRIT1, LRP10, LRP2BP, LRP8, LRPPRC,
LRRC14, LRRC20, LRRC27, LRRC57, LRRC8E, LRRTM4, LSG1, LSM1, LTB4R, LUZP2, LYN, LYSET, LYZ, LZTS1, MACROH2A1, MAF, MAFB, MAGEB4, MAGEF1, MALL, MAN2A1, MAN2A2, MANEAL, MAP2, MAP3K14,
MAP3K2, MAP3K21, MAP3K7, MAP4, MAP4K3, MAP4K4, MAP7, MAP7D2, MAPK1IP1L, MAPK4, MAPK9, MAPKAP1, MAPRE2, MARCHF1, MARCKS, MARS2, MARVELD2, MARVELD3, MAT1A, MATN3, MB, MBD1, MBD4, MBLAC2, MBNL3,
MBP, MCAT, MCHR2, MCL1, MCM7, MCMDC2, MCOLN3, MCTP2, MCUB, MCUR1, MECR, MED12L, MED20, MEF2C, MEIS1, MEIS2, MET, METTL4, MFAP5, MGA, MGRN1, MICU3, MID1, MIER1, MINAR1,
MKLN1, MLH3, MME, MMP11, MMP19, MMP3, MNDA, MOB4, MOCS1, MOSPD1, MPHOSPH6, MPLKIP, MPPED2, MR1, MRAP, MRPL19, MRPL57, MRPS16, MS4A1, MS4A4A, MSRB3, MST1R, MSTN, MTAP, MTF1,
MTFR1L, MTPN, MTR, MTX3, MUC13, MUC15, MUC17, MUL1, MVB12B, MYB, MYCL, MYLK, MYLK3, MYLK4, MYO10, MYO16, MYO1D, MYO5C, MYOZ2, MYSM1, MYT1, N4BP2, N4BP3, NAA25, NAA38,
NAALAD2, NAALADL2, NAB1, NABP1, NADK, NANP, NAP1L3, NAPEPLD, NAV1, NAV2, NCBP3, NCEH1, NDFIP2, NDP, NDST3, NDUFB6, NDUFC2-KCTD14, NDUFS1, NECAP1, NEDD9, NEK7, NEO1, NEUROD6, NF1, NF2,
NFATC3, NFE2L1, NFIA, NFIB, NGFR, NHLRC2, NHLRC3, NHS, NIBAN1, NIN, NIP7, NIPA1, NIPAL4, NIT1, NKRF, NKX3-1, NLGN1, NLGN4Y, NME9, NMNAT2, NMUR1, NPAS2, NPAS3, NPHP3, NPL,
NPM2, NPR3, NPTXR, NPY1R, NR1D2, NR2C2, NR2E1, NR2F2, NRCAM, NRG1, NRIP1, NSD1, NSG2, NSL1, NT5E, NTRK2, NUAK1, NUAK2, NUCKS1, NUDT12, NUDT15, NUDT21, NUDT4, NUFIP2, NUMB,
NUMBL, NUP50, NUP54, NUTM2D, NUTM2G, NWD2, NXT2, NYNRIN, OCIAD1, ODF2L, ODR4, OGFOD3, OLA1, OLFM3, OLFML2A, OLFML3, ONECUT2, OPA1, OPA3, OPN1SW, OPN5, OPRL1, OR51E1, ORMDL3, OSBP2,
OTULIN, P2RY13, PACS2, PADI6, PAIP2B, PAK5, PALS1, PAN3, PAPOLG, PAQR3, PAQR5, PARD3B, PARD6B, PARD6G, PARP14, PARP8, PARP9, PAX3, PAX6, PAX7, PAXBP1, PBX2, PBX3, PCBD1, PCDH1,
PCDH15, PCDH7, PCDH9, PCID2, PCLO, PCMTD1, PCMTD2, PCYOX1L, PCYT1B, PDAP1, PDC, PDCD1LG2, PDCD6, PDCL, PDE3A, PDE7A, PDE7B, PDGFC, PDIA6, PDIK1L, PDK3, PDLIM3, PDRG1, PDS5B, PDXDC1,
PDXK, PDXP, PDYN, PDZD2, PEAK1, PEDS1-UBE2V1, PEF1, PEMT, PEPD, PER3, PERP, PEX26, PEX5L, PFKFB2, PFKFB4, PGM2L1, PGM3, PGRMC2, PHACTR3, PHAX, PHETA1, PHF14, PHF21A, PHLDB2, PHOX2B,
PHTF2, PHYHD1, PI15, PIAS2, PIEZO2, PIGR, PIK3R1, PIM2, PIP4K2A, PIRT, PKD2, PKIA, PLA2G4E, PLA2R1, PLAC8, PLAGL2, PLCD4, PLCE1, PLEKHG1, PLEKHG2, PLEKHG7, PLEKHM3, PLG, PLS1, PLXNC1,
PLXND1, PMEPA1, PMP2, PNPT1, PNRC1, POPDC1, POU2F1, POU2F3, POU4F2, PPARGC1A, PPARGC1B, PPFIA4, PPIF, PPL, PPM1A, PPM1E, PPM1K, PPM1L, PPP1R12A, PPP1R12B, PPP1R15B, PPP1R16B, PPP1R3D, PPP1R9A, PPP2R3A,
PPP3R2, PPT1, PRAF2, PRDM2, PRDM8, PRELP, PREP, PRH2, PRICKLE2, PRKAA1, PRKAA2, PRKCI, PRKD3, PRKN, PRNP, PRP4K, PRPF39, PRPF40A, PRR11, PRR20A, PRR20B, PRR20C, PRR20D, PRR20E, PRR27,
PRR5L, PRRG1, PRTG, PRUNE2, PSD2, PSD3, PSG9, PSMA1, PSMD5, PSME4, PSMF1, PTCD1, PTCHD4, PTEN, PTER, PTGDR2, PTGER3, PTGFR, PTHLH, PTK7, PTMA, PTP4A2, PTPN11, PTPN2, PTPN3,
PTPRB, PUS7, PYCR3, QKI, QTRT2, RAB27A, RAB2A, RAB35, RAB3B, RAB3IP, RAB6C, RAB8A, RABIF, RAD18, RAD21, RAG2, RAI14, RALGAPA1, RANBP10, RAP2A, RASA4, RASSF2, RASSF4, RASSF5, RASSF6,
RASSF8, RAVER2, RAX2, RBAK, RBBP4, RBFOX2, RBM12, RBM12B, RBM17, RBM24, RBM3, RBM33, RBM38, RBM39, RBM8A, RBMS1, RBMS3, RBMX, RBMXL1, RC3H1, RCAN1, RCCD1, RCOR1, RELA, RELL2,
RET, RETREG1, RGS21, RGS5, RHAG, RHOB, RHOBTB2, RHOD, RHOU, RIC8A, RIC8B, RILPL1, RIMBP2, RIMKLA, RIMS2, RIMS4, RIPK4, RLIM, RMND5A, RNASEL, RNF135, RNF14, RNF145, RNF168, RNF170,
RNFT1, ROCK2, RORA, RORB, RPA1, RPL22, RPP30, RPRD2, RPRM, RPS23, RPS6KA3, RPS6KA5, RPS6KB1, RPS6KC1, RPS6KL1, RRM2B, RSL1D1, RTL5, RTN3, RTN4RL1, RUBCNL, RUFY3, RUNDC3B, RUNX2, RWDD2B,
RYR2, RYR3, SAA2, SALL1, SAMD4A, SAMD8, SARM1, SART3, SAXO2, SBNO1, SCARA3, SCD5, SCFD2, SCN3B, SCN4B, SDC1, SDC2, SDK1, SDR42E1, SEC14L1, SEC14L3, SEC31B, SEC62, SEC63, SELENOW,
SEMA3A, SEMA4D, SEMA6A, SEMA6D, SENP1, SENP6, SENP7, SEPHS2, SEPSECS, SEPTIN6, SERAC1, SERBP1, SERPINA5, SERPINB5, SERPINB9, SERPINI1, SESTD1, SETBP1, SETD7, SFRP1, SFXN1, SGPL1, SH2D1B, SH2D4A, SH2D4B,
SH3PXD2A, SH3TC2, SHC3, SHE, SHISA5, SHISA9, SHISAL1, SHMT1, SHOC2, SHROOM3, SHROOM4, SIDT1, SIGLEC12, SIGLEC7, SIM2, SIN3B, SIRAL2, SIRPA, SIRT5, SKAP2, SKI, SKIDA1, SLAIN1, SLAIN2, SLC10A2,
SLC11A1, SLC12A3, SLC12A6, SLC12A8, SLC14A1, SLC15A2, SLC17A6, SLC22A3, SLC24A4, SLC25A16, SLC25A17, SLC25A27, SLC25A32, SLC25A36, SLC25A40, SLC25A42, SLC26A2, SLC28A3, SLC29A3, SLC2A1, SLC2A10, SLC2A2, SLC2A3, SLC30A4, SLC30A6,
SLC30A7, SLC30A8, SLC34A1, SLC35F5, SLC35G1, SLC36A2, SLC37A2, SLC37A3, SLC38A1, SLC39A11, SLC39A8, SLC40A1, SLC44A1, SLC44A5, SLC45A2, SLC4A4, SLC4A8, SLC5A3, SLC5A7, SLC6A12, SLC6A15, SLC6A16, SLC6A20, SLC6A6, SLC6A7,
SLC7A1, SLC7A11, SLC7A14, SLC7A6, SLC9A2, SLCO2B1, SLCO3A1, SLIT1, SMAD3, SMAD4, SMAD5, SMAD9, SMARCA5, SMCR8, SMG7, SMIM15, SMIM8, SMR3A, SMURF1, SNAP23, SNAP29, SNED1, SNTG2, SNX13, SNX18,
SNX19, SNX29, SNX30, SOCS4, SOCS5, SOCS6, SORBS1, SOS1, SOX11, SOX12, SOX7, SOX9, SP4, SPAG1, SPATA12, SPATA18, SPATA2, SPATA31C2, SPATA6, SPEF2, SPIN1, SPIN4, SPRED1, SPRY2, SPTBN5,
SPTLC1, SPTLC2, SPTSSA, SRD5A3, SRGAP2, SRPRB, SRRM4, SRSF1, SRSF10, SRSF3, SRSF7, SSH1, SSH2, SSR1, ST18, ST3GAL1, ST6GALNAC5, ST7L, ST8SIA1, ST8SIA4, STAMBP, STC2, STIM2, STK26, STK38L,
STMN1, STMN4, STN1, STRN, STUM, STX11, STX17, STX1B, STX3, STX7, STXBP5, SULT1E1, SUPT3H, SUSD5, SV2B, SYDE2, SYNPO2, SYPL1, SYPL2, SYT1, SYT13, SYT16, SYT4, SYT9, SYTL2,
TACC1, TAF5L, TASP1, TATDN2, TBC1D1, TBC1D15, TBC1D20, TBC1D5, TBCCD1, TBX19, TBX3, TC2N, TCEAL8, TCF12, TCF24, TCF4, TCFL5, TCHP, TCIM, TCP1, TDRD6, TEAD1, TECPR2, TEDDM1, TENM1,
TENM4, TENT4A, TENT4B, TENT5A, TET2, TET3, TFAM, TFRC, TGFBR1, TGFBR3, THAP3, THNSL1, THPO, THSD7A, THUMPD1, THUMPD3, TIAM1, TIGAR, TIMM9, TIMP3, TIPRL, TJP2, TLL2, TLR5, TM4SF18,
TMCO4, TMED10, TMED2, TMED5, TMED7, TMEM106B, TMEM107, TMEM120B, TMEM127, TMEM132B, TMEM132C, TMEM135, TMEM151B, TMEM185B, TMEM212, TMEM215, TMEM225, TMEM229B, TMEM245, TMEM248, TMEM268, TMEM33, TMEM41A, TMEM45B, TMEM47,
TMEM53, TMEM65, TMEM70, TMEM8B, TMLHE, TMOD1, TMOD2, TMPO, TMPRSS11D, TMT1A, TMTC1, TMTC2, TNFAIP3, TNFRSF21, TNFSF15, TNIK, TNPO1, TNR, TNRC6B, TOMM20, TOMM22, TOMM70, TOP2A, TOR1AIP2, TOX3,
TP53INP1, TP53INP2, TP63, TPBG, TPD52L3, TPM3, TPM4, TPRG1L, TPSG1, TRAF3, TRAF6, TRAK1, TRAPPC4, TRAPPC6B, TRDMT1, TRDN, TREM1, TRERF1, TRIB1, TRIM24, TRIM34, TRIM36, TRIM37, TRIM48, TRIM58,
TRIM59, TRIM6-TRIM34, TRIM66, TRIM67, TRIM71, TRMT5, TRMT9B, TRPS1, TSC1, TSHZ2, TSPAN14, TSPAN18, TSPAN5, TSPEAR, TSPYL1, TSTD2, TTC17, TTC23, TTC28, TTC39C, TTC9, TTLL4, TUB, TUBB, TVP23B,
TVP23C, TXLNB, UBE2D3, UBE2G2, UBE2H, UBE2N, UBE2V1, UBE3A, UBE3C, UBL3, UBN1, UBN2, UBR1, UBR2, UBTD1, UCHL3, UCHL5, UFD1, UHRF2, ULBP1, ULK2, UNC5D, UNG, UPK1B, UQCC6,
URM1, UROC1, USB1, USF3, USH2A, USO1, USP13, USP22, USP30, USP32, USP33, USP35, USP37, USP40, USP46, USP47, USP6, VAMP1, VANGL1, VANGL2, VAPB, VAT1, VCF1, VGLL3, VGLL4,
VIPR1, VIPR2, VMP1, VOPP1, VPS13D, VPS26B, VPS37A, VPS41, VPS53, VRK3, VSIG1, VSIG10, VSTM4, VSX2, VWA5B2, WASL, WDFY1, WDPCP, WDR17, WDR33, WDR47, WDR5, WDR55, WDR7, WDR82,
WIPF1, WIPF3, WNT16, WNT5A, WWC2, XG, XKR8, XKR9, XKRY, XKRYP7, XPNPEP3, XPO4, XPR1, XRCC2, XRRA1, XYLT1, XYLT2, YAF2, YJU2, YKT6, YOD1, YWHAB, YY1AP1, ZAR1, ZAR1L,
ZBED4, ZBTB21, ZBTB34, ZBTB35, ZBTB38, ZBTB41, ZC3H12C, ZC3H13, ZC3H14, ZCCHC17, ZDHHC1, ZDHHC21, ZDHHC3, ZEB1, ZEB2, ZFHX4, ZFP42, ZFR, ZFX, ZFYVE1, ZFYVE16, ZFYVE9, ZIC1, ZKSCAN1, ZKSCAN8,
ZMAT2, ZMAT3, ZNF10, ZNF146, ZNF148, ZNF169, ZNF197, ZNF2, ZNF208, ZNF22, ZNF22-AS1, ZNF25, ZNF260, ZNF264, ZNF275, ZNF276, ZNF280B, ZNF286A, ZNF286B, ZNF292, ZNF320, ZNF324B, ZNF326, ZNF341, ZNF346,
ZNF367, ZNF398, ZNF423, ZNF461, ZNF470, ZNF473, ZNF480, ZNF506, ZNF507, ZNF516, ZNF526, ZNF528, ZNF552, ZNF555, ZNF561, ZNF562, ZNF566, ZNF583, ZNF585B, ZNF587, ZNF594, ZNF618, ZNF646, ZNF652, ZNF655,
ZNF662, ZNF680, ZNF681, ZNF687, ZNF689, ZNF704, ZNF710, ZNF711, ZNF736, ZNF737, ZNF766, ZNF772, ZNF776, ZNF792, ZNF805, ZNF814, ZNF816-ZNF321P, ZNF829, ZNF84, ZNHIT6, ZNRF2, ZSCAN1, ZSCAN31, ZSCAN32, ZSWIM7,
ZXDC, ZYG11B
